Gene list: abnormal white adipose tissue morphology
Species: Mus musculus (genes given as human orthologs)
Database: Harmonizome dataset MPO Gene-Phenotype Associations
Description: any structural anomaly of the connective tissue consisting of fat-storing cells and arranged in lobular groups or along minor blood vessels (Mammalian Phenotype Ontology, MP_0002970)
Link: http://www.informatics.jax.org/searches/Phat.cgi?id=MP:0002970
Set type: phenotype
Association: gene-phenotype associations from phenotyping studies of knockout mice
Measurement: association by various assays depending on phenotype

Genes (215):
ABCA7 ACACB ACHE ACOT13 ADCYAP1 ADIPOQ ADIPOR1 ADIPOR2 AEBP1 AGPAT2 AGTR2 AKT2 ALMS1 AMER1 ANGPTL2 ANGPTL6 ANKRD26 APOC3 APOE ARHGAP1 ARHGAP5 ARID5B ARRDC3 B4GALT1 BAG3
BBS4 BMAL1 BRAF BRCA1 BRS3 BSCL2 BUB1B C3 CAV1 CBL CBY1 CCDC57 CDKAL1 CDKN1A CDKN1B CEBPA CES1 CHD2 CIDEA CIDEB CIDEC CISD2 CNOT3 COL5A3 CREBBP
CRHR2 CRTC1 CRTC3 CSF2 CSHL1 CSPG4 CXCL14 DGAT2 DHCR24 DNAJC15 DOCK7 DSG4 E2F3 EBF1 EFEMP1 EIF4EBP1 EPG5 ERCC1 ESR1 ESRRA EWSR1 FABP5 FBN1 FEN1 FFAR4
FGF21 FGL1 FTO GABBR1 GATM GDF15 GDF3 GHR GLRA1 GNAS GPD2 GPRC6A GPSM1 GUCY2C GUSB HDC HELLS HIF1AN HNF1A HRH1 HTR2C HTR4 ID2 IGFBP3 IKBKG
IL18 INS INSIG1 ITPRID2 KCNJ11 KDM3A KL KRT71 KSR1 LBR LCLAT1 LEF1 LEP LGALS12 LIPA LIPE LMNA LPIN1 MAPK8 MARK2 MARK3 MBD5 MC3R MC4R MCOLN1
MFSD2A MIR378A MLXIPL MPV17 MRAP2 MYC NCOA3 NCOR1 NCOR2 NIPBL NOS2 NOS3 NPY2R NPY4R NPY6RP NQO1 NR1H4 NR2C2 NTSR1 OMA1 OPA3 OSMR PCK1 PCNA PCSK1
PDYN PGF PHF2 PHYH PLA2G1B PLIN1 PLIN2 PLSCR3 PLVAP PNPLA2 POLG POU3F2 PPARD PPARG PPARGC1B PRKAR2B PRLH PTPN1 PYY RAI1 RAPGEF3 RASSF9 RB1 RBL1 RHBDF1
RLN3 RPS6KA3 SAMD4A SCD SERPINE1 SERTAD2 SGMS1 SH3KBP1 SH3PXD2B SIK3 SIM1 SIRT1 SIRT6 SIRT7 SLC16A1 SMTN SQSTM1 SRA1 STEAP4 TBC1D1 TBC1D4 TERF2IP TGFB1 TK2 TKT
TLR2 TMEFF2 TMUB1 TNS2 TP53 TRIB1 TRPV1 TWIST2 UCP1 VGF WRN XDH ZDHHC13 ZFP36 ZMPSTE24
